Organism: Mus musculus
Source: Enrichr library MGI Mammalian Phenotype Level 4 2024
Set type: genes associated with a phenotype
Resource: http://www.informatics.jax.org/

Genes (22):
Ndufa1 Upp1 Apoe Taldo1 Adk Acsl6 Pabpn1 P2rx2 Ak1 Ada Nqo1 Tpmt Otc Lep Ampd1 Lepr Cs Slc12a8 Tymp Mthfd1 Ampd3 Nt5c1a

Gene set: Abnormal Nucleotide Metabolism MP:0003806
